# exploratory

Organism: Homo sapiens
Source: Harmonizome dataset GeneRIF Biological Term Annotations
Set type: biological term
Association: gene-biological term associations from literature-supported statements describing functions of genes
Measurement: association by literature curation

Genes (30):
- TCN2 (transcobalamin 2)
- DRD4 (dopamine receptor D4)
- NRXN1 (neurexin 1)
- NRG1 (neuregulin 1)
- SOD2 (superoxide dismutase 2)
- TIMP1 (TIMP metallopeptidase inhibitor 1)
- MPDZ (multiple PDZ domain crumbs cell polarity complex component)
- CNSN (Carnosinemia (carnosinase))
- OXT (oxytocin/neurophysin I prepropeptide)
- CYP1B1 (cytochrome P450 family 1 subfamily B member 1)
- HTT (huntingtin)
- FOXP2 (forkhead box P2)
- SLC22A16 (solute carrier family 22 member 16)
- BDNF (brain derived neurotrophic factor)
- KCNK9 (potassium two pore domain channel subfamily K member 9)
- SLC6A4 (solute carrier family 6 member 4)
- MTHFR (methylenetetrahydrofolate reductase)
- MAPT (microtubule associated protein tau)
- KLK2 (kallikrein related peptidase 2)
- KCNJ11 (potassium inwardly rectifying channel subfamily J member 11)
- MLH1 (mutL homolog 1)
- TNF (tumor necrosis factor)
- PRL (prolactin)
- FTO (FTO alpha-ketoglutarate dependent dioxygenase)
- GRIN2B (glutamate ionotropic receptor NMDA type subunit 2B)
- CTLA4 (cytotoxic T-lymphocyte associated protein 4)
- ANKH (ANKH inorganic pyrophosphate transport regulator)
- FZD3 (frizzled class receptor 3)
- CYP2C8 (cytochrome P450 family 2 subfamily C member 8)
- APOE (apolipoprotein E)
